Organism: Homo sapiens
Source: Harmonizome
Statements describing functions of genes distilled from biomedical publications

s353: CDC25B, MAPK14, MAPKAPK2
setd1: CXXC1, DNMT1
munc131: UNC13A, UNC13B
tangier: ABCA1, ABCD1, APOA1, APP, TERT
boswellic: ALOX12, CASP8, NFKB1, PTPN6, STAT3
superhelical: OGT, POLE2, SMYD3, TP63, USO1
pf04605412: ITGA5, ITGB1
p0047: ALDH2, OPRM1
cervicitis: DEFB103B, DEFB4A
chin: CHD8, KIF21A, STUB1
s181g: CFTR, PRSS1
impulsiveness: COMT, DRD2, DRD4, GABRA2, HTR2A
e1e2: APOB, APOE, ESR1, HSD17B1, NEDD8
rho2: GABRR1, GABRR2
cc2d2a: CC2D1A, CC2D2A, CEP290, RPGRIP1L, TMEM67
  coiled-coil and C2 domain containing 2A. This gene encodes a coiled-coil and calcium binding domain protein that appears to play a critical role in cilia formation. Mutations in this gene cause Meckel syndrome type 6, as well as Joubert syndrome type 9. Alternative splicing results in multiple transcript variants. [provided by RefSeq, Sep 2009] (NCBI Entrez Gene Database, 57545)
mir33: MIR33A, MIR33B, SREBF1, SREBF2
pp58: CD4, PAK2
ossificans: ACVR1, BMPR1A, NOG, SDC2, USP6
p42ip4: ADAP1, F2R, PLCG1, RANBP9
p53aip1: TP53, TP53AIP1, TP53INP1, ZNF420
drb104010402: HLA-DQA1, HLA-DQB1, HLA-DRB1
thyrotoxicosis: ADRB1, DIO2, TSHR
  A thyroid gland disease that is characterized by excess thyroid hormone. (Human Disease Ontology, DOID_7997)
organophosphorus: BCHE, PON1
rebound: EDN1, LEP, SERPINE1, TRPV1, VEGFA
square: AQP4, CDKN1A, ENO1, SNCA, UGT1A9
k33: EP300, ERBB2, ETV1, KAT2B
fair: APOB, GSTM1, MC1R, MITF
s303: HSF1, HSPB1, SUMO2, SUMO3
drb114: HLA-A, HLA-DRB1
ostn: NPPC, NPR3, OSTN
  osteocrin.  (NCBI Entrez Gene Database, 344901)

Collection: GeneRIF Biological Term Annotations
